Organism: Rattus norvegicus
Source: miEAA, miRBase Seed family mature

microRNAs (1):
- rno-miR-582-5p

microRNA set: ACAGUUG
